Organism: Caenorhabditis elegans
Source: Gene Ontology annotations
Aspect: molecular function
Evidence codes: IBA biological aspect of ancestor

Genes annotated directly (1):
- T26C12.1 (2-hydroxyacyl-CoA lyase 2): enables, IBA

GO term: acetolactate synthase activity
Catalysis of the reaction: H+ + 2 pyruvate = (2S)-2-acetolactate + CO2. Can also convert 2-oxobutanoate and pyruvate to (S)-2-ethyl-2-hydroxy-3-oxobutanoate.
Identifier: GO:0003984
Parent terms: is a transketolase or transaldolase activity
